# PMC4264052-mmc3.xls-UP In organoids-Unnamed 14

Organism: Homo sapiens
Source: Enrichr library Rummagene signatures
Set type: gene sets mined from supplementary tables of open-access papers
Resource: https://rummagene.com/

Labelled up (57):
- AEBP1 (AE binding protein 1)
- APOBEC1 (apolipoprotein B mRNA editing enzyme catalytic subunit 1)
- CAMK2N1 (calcium/calmodulin dependent protein kinase II inhibitor 1)
- CCND2 (cyclin D2)
- CDKN2A (cyclin dependent kinase inhibitor 2A)
- CLIC6 (CLIC family member 6)
- COL8A1 (collagen type VIII alpha 1 chain)
- COTL1 (coactosin like F-actin binding protein 1)
- CP (ceruloplasmin)
- CPNE8 (copine 8)
- CPQ (carboxypeptidase Q)
- CTSZ (cathepsin Z)
- EFEMP2 (EGF-like fibulin extracellular matrix protein 2)
- EPDR1 (ependymin related 1)
- FAH (fumarylacetoacetate hydrolase)
- FBLN2 (fibulin 2)
- FGF1 (fibroblast growth factor 1)
- FMNL3 (formin like 3)
- FMO1 (flavin containing dimethylaniline monoxygenase 1)
- FSTL1 (follistatin like 1)
- GPR176 (G protein-coupled receptor 176)
- GYPC (glycophorin C (Gerbich blood group))
- HSPG2 (heparan sulfate proteoglycan 2)
- HTRA1 (HtrA serine peptidase 1)
- ID3 (inhibitor of DNA binding 3)
- ID4 (inhibitor of DNA binding 4)
- IGF2BP2 (insulin like growth factor 2 mRNA binding protein 2)
- IGFBP4 (insulin like growth factor binding protein 4)
- INSL3 (insulin like 3)
- LBP (lipopolysaccharide binding protein)
- LEMD1 (LEM domain containing 1)
- LMCD1 (LIM and cysteine rich domains 1)
- LOX (lysyl oxidase)
- LOXL1 (lysyl oxidase like 1)
- LRG1 (leucine rich alpha-2-glycoprotein 1)
- LRRC8A (leucine rich repeat containing 8 VRAC subunit A)
- LTBP4 (latent transforming growth factor beta binding protein 4)
- NES (nestin)
- NOX4 (NADPH oxidase 4)
- NT5E (5'-nucleotidase ecto)
- PADI1 (peptidyl arginine deiminase 1)
- PCDH9 (protocadherin 9)
- PGLYRP1 (peptidoglycan recognition protein 1)
- PRKG2 (protein kinase cGMP-dependent 2)
- RAMP1 (receptor activity modifying protein 1)
- RARB (retinoic acid receptor beta)
- RBPMS (RNA binding protein, mRNA processing factor)
- RFLNA (refilin A)
- SCARA3 (scavenger receptor class A member 3)
- SLC15A2 (solute carrier family 15 member 2)
- SMPDL3A (sphingomyelin phosphodiesterase acid like 3A)
- SPARC (secreted protein acidic and cysteine rich)
- STRA6 (signaling receptor and transporter of retinol STRA6)
- TGM2 (transglutaminase 2)
- TMEM176A (transmembrane protein 176A)
- TNIK (TRAF2 and NCK interacting kinase)
- VEGFC (vascular endothelial growth factor C)

Study: PMC4264052
